microRNA set: regulation of glycogen catabolic process (GO:0005981)
Species: Homo sapiens
Database: miEAA, GO Annotations indirect mature

microRNAs (46):
hsa-miR-6507-5p, hsa-miR-575, hsa-miR-551b-5p, hsa-miR-1228-3p, hsa-miR-3201, hsa-miR-1261, hsa-miR-124-3p, hsa-miR-6821-3p, hsa-miR-106b-5p, hsa-miR-651-5p, hsa-miR-6858-3p, hsa-miR-7853-5p, hsa-miR-2392, hsa-miR-4328, hsa-miR-640, hsa-miR-335-5p, hsa-miR-151b, hsa-miR-6848-3p, hsa-miR-105-5p, hsa-miR-6843-3p, hsa-miR-1976, hsa-miR-1250-3p, hsa-miR-6888-5p, hsa-miR-3150b-3p, hsa-miR-4676-5p,
hsa-miR-20b-5p, hsa-miR-6790-3p, hsa-miR-6747-3p, hsa-miR-17-5p, hsa-miR-4266, hsa-miR-4791, hsa-miR-4433b-3p, hsa-miR-1234-3p, hsa-miR-7107-5p, hsa-miR-4784, hsa-miR-93-5p, hsa-miR-378a-5p, hsa-miR-519d-3p, hsa-miR-151a-5p, hsa-miR-1193, hsa-miR-4762-3p, hsa-miR-493-3p, hsa-miR-3131, hsa-miR-4662a-5p, hsa-miR-611, hsa-miR-20a-5p
